Organism: Homo sapiens
Source: ChEA3 tissue library, pancreas
Content: genes co-expressed with the factor in samples of this tissue

Co-expressed genes (300):
ELAPOR2, PTBP2, N4BP2, AGPAT4, ZBTB10, KDM6A, CXXC4, LRCH2, ZKSCAN2, CAMK2D, ZMYM2, DPP10, PLAG1, GYG2, ZDBF2, PTPRD, PCDHB5, IREB2, NLGN4X, SPMIP5, MAML3, ZIK1, PCDHGB4, STX3, RFX3,
FAM184A, SMAD5, ZNF516, SOX11, ZNF608, ADAMTS18, CTNND2, KIAA0232, ZDHHC17, DPY19L3, LRIG3, TDG, MAPK6, PROX1, ZSCAN2, IGF2BP1, RLF, KDM5B, HIC2, HSF2, TDRP, ZNF776, F7, ZBTB39, FOXA1,
PPP4R2, TP53INP1, MYEF2, ADGRV1, CNTN3, GTF2IP4, CRY1, SALL2, PHTF1, VWCE, SRSF12, PRKAB2, KCNT2, IPO5P1, DNMT3A, TCP11X2, AMOT, WASF3, ZNF418, F10, FBN3, LRRC9, ACSS3, CFAP91, ARID3A,
GTF2IP1, ZNF606, MANBA, PABPC4L, MSI1, ACVR2B, LAMA1, AC104131.1, EFNB3, TUBA1A, FZD3, RP11-382A20.3, ZNF134, CCNJ, TMEM65, MAPK4, FIGNL2, PCDHB2, HAPSTR1, IGDCC3, PCDHA10, LRP6, ZNF518B, ZNF644, KCNJ13,
ABHD17B, APPL2, RCOR2, ATXN7L3B, FRS2, ZSCAN29, SALL1, KCTD16, WEE1, ARID3B, GPC2, GPBP1, BCLAF1, SBK1, PNMA3, COL26A1, ZNF764, CDH2, NREP, GATA4, BTBD3, DSC2, ZNF548, OVGP1, ZNF625,
SPATA7, ARL5B, MARCKS, FREM2, ZNF197, RBM12B, CPXM1, PTPN13, TRPC4, ISX, SELENOV, USP27X, KARS1P2, MMP16, CASK, BTAF1, MATCAP2, APOE, MYLIP, ZNF136, LIN7A, LIN28B, PCDHA2, ZC4H2, SALL4,
IST1, MAPK8, TLCD4, AASS, BRSK1, MAGED4B, BX842568.2, NINL, ZNF35, SESTD1, HEPH, VTN, KIAA1958, MAGED1, GUCA1A, TMEM200C, MEX3A, RHOU, LCA5, TIA1, EAF1, RBM46, LHFPL1, DIPK2A, PCDHGA11,
SP8, FAM169A, CASTOR3P, NSUN7, TENT5A, COL4A5, ZNF254, ZSCAN12, MAGED2, FNBP1L, CASTOR2, PLD3, DSP, ZNF100, ZNF433, GATA6, PPP2R3A, DLL1, ZBTB34, NPAS3, SLC7A3, PURG, INPP5F, DOP1A, PCDHB8,
RAP2C, FAM110B, C5, THAP9, CAPN7, ZNF761, IQUB, ZNF160, FBXO42, SCUBE3, JARID2, RNF152, RAPGEF2, FAM171A2, TLK2, COL4A6, MARCHF7, LEMD3, RBSN, SAMTOR, PPP4R4, CDH10, PLPPR1, TRIM24, CDH12,
GXYLT1P4, DCX, MPDZ, ATP2B1, KIF19, SLAIN1, DYRK1A, TCP11X1, GPC6, CERS4, CARMIL1, GCNT1, TNFRSF19, SF3B1, MIER3, PPP1R3B, QPRT, LCORL, MAP2K4, DYRK2, POLR2M, DPYSL4, KCNH7, CLCN5, ALS2,
SNX25, NAALAD2, IGLON5, PDE6B, PLEKHA8, SIM1, CTDSPL2, AUTS2, SMARCAD1, PELI2, AFDN, TUBB2B, LRRC1, USP22, FIGN, MACROH2A2, ELF2, GAB1, MEIS1, GALNT13, USP9X, GRM8, GAL3ST3, ODAD4, TMEM117,
RYBP, ZFAND4, TMEM178A, ZBBX, RAB33B, GABARAPL1, BMF, SCAF8, SMIM10L2A, ZNF614, BCL7A, ATF3, PDE9A, SEMA6A, PHF21B, TET1, SERPINF2, ADGRL2, CRY2, SEC24A, CRISPLD1, ZRANB1, MAGI1, HS6ST2, PNPLA8

Transcription factor: ZNF711 (ZFX family zinc finger ZNF711)
